GO term: adenosine catabolic process
Species: Arabidopsis thaliana
Database: Gene Ontology annotations
Description: The chemical reactions and pathways resulting in the breakdown of adenosine, adenine riboside, a ribonucleoside found widely distributed in cells of every type as the free nucleoside and in combination in nucleic acids and various nucleoside coenzymes.
Identifier: GO:0006154
Synonyms: adenosine breakdown; adenosine catabolism; adenosine degradation
Parent terms: is a adenosine metabolic process; is a purine ribonucleoside catabolic process
Aspect: biological process
Evidence codes: IBA biological aspect of ancestor; IMP mutant phenotype

Genes annotated directly (3):
- AT4G04880 (adenosine/AMP deaminase family protein): involved in, IBA
- NSH3 (inosine-uridine preferring nucleoside hydrolase family protein): acts upstream of or within, IMP PMID:21235647 | involved in, IBA
- NSH4 (Inosine-uridine preferring nucleoside hydrolase family protein): involved in, IBA
